# Fcgamma receptor (FCGR) dependent phagocytosis

Organism: Homo sapiens
Source: miEAA, miRPathDB Reactome mature

microRNAs (47):
- hsa-let-7a-5p
- hsa-miR-1226-3p
- hsa-miR-1233-5p
- hsa-miR-126-3p
- hsa-miR-15b-5p
- hsa-miR-185-3p
- hsa-miR-193b-3p
- hsa-miR-195-5p
- hsa-miR-200b-3p
- hsa-miR-200c-3p
- hsa-miR-218-1-3p
- hsa-miR-224-5p
- hsa-miR-31-5p
- hsa-miR-3127-5p
- hsa-miR-33b-5p
- hsa-miR-361-5p
- hsa-miR-378a-3p
- hsa-miR-3917
- hsa-miR-425-3p
- hsa-miR-4260
- hsa-miR-429
- hsa-miR-4300
- hsa-miR-4508
- hsa-miR-450a-2-3p
- hsa-miR-4643
- hsa-miR-4720-5p
- hsa-miR-4799-3p
- hsa-miR-484
- hsa-miR-487a-3p
- hsa-miR-524-3p
- hsa-miR-525-3p
- hsa-miR-550a-3p
- hsa-miR-5572
- hsa-miR-5588-5p
- hsa-miR-5591-5p
- hsa-miR-6090
- hsa-miR-626
- hsa-miR-6716-5p
- hsa-miR-6726-5p
- hsa-miR-6778-5p
- hsa-miR-6785-3p
- hsa-miR-6786-3p
- hsa-miR-6876-3p
- hsa-miR-9-3p
- hsa-miR-920
- hsa-miR-99a-3p
- hsa-miR-99b-3p
